cyp2r1
Homo sapiens, Harmonizome dataset GeneRIF Biological Term Annotations

cytochrome P450, family 2, subfamily R, polypeptide 1. This gene encodes a member of the cytochrome P450 superfamily of enzymes. The cytochrome P450 proteins are monooxygenases which catalyze many reactions involved in drug metabolism and synthesis of cholesterol, steroids and other lipids. This enzyme is a microsomal vitamin D hydroxylase that converts vitamin D into the active ligand for the vitamin D receptor. A mutation in this gene has been associated with selective 25-hydroxyvitamin D deficiency. [provided by RefSeq, Jul 2008] (NCBI Entrez Gene Database, 120227)

Set type: biological term
Association: gene-biological term associations from literature-supported statements describing functions of genes
Measurement: association by literature curation

Genes (9):
- CYP24A1 (cytochrome P450 family 24 subfamily A member 1)
- CYP27A1 (cytochrome P450 family 27 subfamily A member 1)
- CYP27B1 (cytochrome P450 family 27 subfamily B member 1)
- CYP2R1 (cytochrome P450 family 2 subfamily R member 1)
- CYP3A4 (cytochrome P450 family 3 subfamily A member 4)
- DHCR7 (7-dehydrocholesterol reductase)
- GC (GC vitamin D binding protein)
- RXRA (retinoid X receptor alpha)
- VDR (vitamin D receptor)
